Organism: Homo sapiens
Source: Enrichr library MAGMA Drugs and Diseases
Set type: genes mapped to variants associated with a trait
Resource: https://github.com/nybell/drugsets/tree/main/DATA/GENESETS

Genes (42):
STAT6, BDNF, TRPV1, ACE, AKR1C3, SLC2A4, ABCC1, ADM, PTGS2, FGF2, CYP2C19, CYP1A2, ENO2, FCGR3B, GLO1, CD86, PTGR2, SAG, GGT1, PTGDR2, SLC46A1, PPARA, ITGB2, BIRC5, AFP,
PPARG, KCNQ1, PTGS1, KCNE1, MYC, CYP2D6, NFE2L2, TYMS, FST, TH, FCGR3A, AGTR1, CYP3A4, PTGES, DDIT3, CYP2C9, PLA2G2A

Set: Bursitis
